# ABprpaappppp

Organism: Caenorhabditis elegans
Source: Alliance of Genome Resources curated wild-type expression

embryonic cell

Genes expressed here (3):
- ten-1 (EGF-like domain-containing protein;Teneurin-1;Tox-GHH domain-containing protein): (Nematoda Life Stage, in situ reporter) PMID:15936327
- elt-6 (Transcription factor elt-6): (Nematoda Life Stage, in situ reporter) PMID:11532911
- egl-18 (Putative transcription factor egl-18): (Nematoda Life Stage, in situ reporter) PMID:11532911

Identifier: WBbt:0006709
Parent terms: is a apoptotic cell; is a embryonic cell
